Organism: Mus musculus
Source: Gene Ontology annotations
Aspect: biological process
Evidence codes: IMP mutant phenotype

Genes annotated directly (1):
- Fgfr2 (fibroblast growth factor receptor 2): acts upstream of or within, IMP PMID:12666202

Further genes annotated to more specific terms (8):
- Ar (androgen receptor)
- Celsr1 (cadherin, EGF LAG seven-pass G-type receptor 1)
- Fgf10 (fibroblast growth factor 10)
- Gli2 (GLI-Kruppel family member GLI2)
- Nog (noggin)
- Trp63 (transformation related protein 63)
- Vangl2 (VANGL planar cell polarity 2)
- Wnt5a (WNT family member 5A)

GO term: lateral sprouting from an epithelium
The process in which a branch forms along the side of an epithelium.
Identifier: GO:0060601
Parent terms: is a morphogenesis of an epithelium; part of morphogenesis of a branching epithelium
Child terms with annotated genes: lateral sprouting involved in lung morphogenesis (2); prostatic bud formation (4); lateral sprouting involved in mammary gland duct morphogenesis (2)
